Transcription factor: lz (lozenge)
Organism: Drosophila melanogaster
Source: TFLink, small-scale evidence

Targets (4):
- lz (lozenge): electrophoretic mobility shift assay [REDfly]; PMID 17418114, 20965965
- pros (prospero): electrophoretic mobility shift assay [REDfly]; PMID 20965965, 11051550
- sv (shaven): electrophoretic mobility shift assay [REDfly]; PMID 20965965, 11051549; electrophoretic mobility shift assay [REDfly]; PMID 20965965, 11051549
- ush (u-shaped): electrophoretic mobility shift assay [REDfly]; PMID 20965965, 16730345
